Organism: Homo sapiens
Source: Harmonizome
Disease- or phenotype-causing gene mutations for heritable human diseases or phenotypes curated from biomedical publications

## ectodermal dysplasia, ectrodactyly, and macular dystrophy
Genes: CDH3

## alpha-1-antichymotrypsin deficiency
Genes: SERPINA3

## heterotaxy, visceral, 1
Genes: ZIC3

## renal hypoplasia, isolated
Genes: PAX2

## ?split-hand/foot malformation 1 with sensorineural hearing loss
Genes: DLX5

## congenital bilateral absence of vas deferens
Genes: CFTR

## combined oxidative phosphorylation deficiency 6
Genes: AIFM1

## fanconi anemia, complementation group l
Genes: FANCL

## {diabetes mellitus, insulin-dependent, 8}
Genes: IDDM8

## single median maxillary central incisor
The presence of a single, median maxillary incisor, affecting both the primary maxillary incisor and the permanent maxillary incisor. (Human Phenotype Ontology, HP_0006315)
Genes: SHH

## congenital myopathy with excess of muscle spindles
Genes: HRAS

## {schizoaffective disorder, susceptibility to}
Genes: DISC1

## mitochondrial complex iii deficiency, nuclear type 3
Genes: UQCRB

## spastic paraplegia 8, autosomal dominant
Genes: WASHC5

## spastic paraplegia 9, autosomal dominant
Genes: ALDH18A1

## deafness, autosomal dominant 50
Genes: MIR96

## muscular dystrophy, congenital, merosin-positive
Genes: MDCMP

## hydrocephalus, nonsyndromic, autosomal recessive
A cerebral degeneration characterized by an abnormal accumulation of cerebrospinal fluid in the ventricles of the brain, leading to progressive enlargement of the head. (Human Disease Ontology, DOID_10908)
Genes: CCDC88C

## myasthenic syndrome, congenital, associated with facial dysmorphism and acetylcholine receptor deficiency
Genes: RAPSN

## mental retardation, autosomal recessive 1
Genes: PRSS12

## spondyloepimetaphyseal dysplasia
An osteochondrodysplasia that results_in abnormalities of bone growth located_in vertebral column, located_in epiphysis, located_in metaphysis. (Human Disease Ontology, DOID_0080027)
Genes: MATN3

## intestinal pseudoobstruction, neuronal
Genes: FLNA

## porphyria, acute intermittent
Genes: HMBS

## {autism susceptibility 12}
Genes: AUTS12

## surfactant metabolism dysfunction, pulmonary, 2
Genes: SFTPC

## {fibrocalculous pancreatic diabetes, susceptibility to}
Genes: SPINK1

## peroxisome biogenesis disorder 12a (zellweger)
Genes: PEX19

## {congenital anomalies of kidney and urinary tract, susceptibility to}
Genes: DSTYK

## hypercholesterolemia, familial, autosomal recessive
Genes: LDLRAP1

## {moyamoya disease 2, susceptibility to}
Genes: RNF213


Collection: OMIM Gene-Disease Associations
